immunoglobulin mediated immune response (GO:0016064)
Mus musculus, miEAA, GO Annotations indirect mature

microRNAs (53):
- mmu-miR-1187
- mmu-miR-1198-5p
- mmu-miR-122-5p
- mmu-miR-124-3p
- mmu-miR-129-1-3p
- mmu-miR-129-2-3p
- mmu-miR-129-5p
- mmu-miR-148a-3p
- mmu-miR-150-5p
- mmu-miR-151-5p
- mmu-miR-155-5p
- mmu-miR-1896
- mmu-miR-203-3p
- mmu-miR-210-3p
- mmu-miR-27a-3p
- mmu-miR-290a-5p
- mmu-miR-292a-5p
- mmu-miR-297b-3p
- mmu-miR-3064-5p
- mmu-miR-3074-5p
- mmu-miR-3085-3p
- mmu-miR-3087-3p
- mmu-miR-31-5p
- mmu-miR-3110-5p
- mmu-miR-329-3p
- mmu-miR-335-3p
- mmu-miR-335-5p
- mmu-miR-3470a
- mmu-miR-3473b
- mmu-miR-362-3p
- mmu-miR-376b-3p
- mmu-miR-378a-3p
- mmu-miR-466a-3p
- mmu-miR-466a-5p
- mmu-miR-466d-3p
- mmu-miR-466d-5p
- mmu-miR-466e-3p
- mmu-miR-466e-5p
- mmu-miR-466f-3p
- mmu-miR-466i-3p
- mmu-miR-466i-5p
- mmu-miR-466k
- mmu-miR-466l-5p
- mmu-miR-466p-5p
- mmu-miR-467f
- mmu-miR-467g
- mmu-miR-489-3p
- mmu-miR-511-3p
- mmu-miR-5125
- mmu-miR-669f-3p
- mmu-miR-691
- mmu-miR-759
- mmu-miR-875-3p
